Organism: Sus scrofa
Source: Gene Ontology annotations
Aspect: biological process
Evidence codes: IEA electronic annotation

Genes annotated directly (1):
- AP2M1 (adaptor related protein complex 2 subunit mu 1): involved in, IEA

Further genes annotated to more specific terms (98):
AMPH, AP2A1, AP2A2, AP2B1, AP2S1, AP3D1, AP3M1, ATP6AP2, ATP6V0A4, ATP6V0D1, ATP6V1A, ATP6V1B2, ATP6V1C1, ATP6V1F, ATP6V1G1, ATP6V1G2, ATP6V1G3, ATP6V1H, BRSK1, BSN, BTBD8, CADPS, CADPS2, CALY, CDH2,
CLCN3, CPLX1, CPLX2, CPLX3, CPLX4, CTNNB1, DIAPH1, DNAJC6, DNM1, DNM2, DNM3, DOC2A, DOC2B, DOC2G, EFR3A, EPS15L1, FCHO2, GIT1, GIT2, ITSN1, MX1, MX2, MYO6, NAPA, NLGN1,
NLGN3, OPHN1, OTOF, PACSIN1, PIK3C3, PPP1R21, PRRT2, RAB3A, RAB5A, RIMS1, RIMS3, RPH3A, SCRIB, SH3GL1, SLC17A5, SLC17A6, SLC17A7, SLC17A8, SLC18A1, SLC18A2, SLC32A1, SNAP23, SNAP25, SNAP29, SNAPIN,
SNCA, SNCG, STON2, STX11, STX2, STXBP1, STXBP2, STXBP3, SV2A, SYN2, SYN3, SYNDIG1, SYNJ1, SYNJ2, SYT1, SYT13, SYT2, SYT4, SYT5, SYT8, SYT9, UNC13A, UNC13C

GO term: vesicle-mediated transport in synapse
Any vesicle-mediated transport that occurs in a synapse.
Identifier: GO:0099003
Parent terms: is a vesicle-mediated transport
Child terms with annotated genes: synaptic vesicle exocytosis (37); synaptic vesicle budding from endosome (2); postsynaptic neurotransmitter receptor internalization (5); synaptic vesicle cycle (95); clathrin-dependent synaptic vesicle endocytosis (1)
